microRNA set: GRM3
Species: Homo sapiens
Database: miEAA, miRTarBase mature

microRNAs (9):
hsa-miR-4463, hsa-miR-129-5p, hsa-miR-4513, hsa-miR-151a-3p, hsa-miR-6855-3p, hsa-miR-411-5p, hsa-miR-487b-3p, hsa-miR-4499, hsa-miR-335-5p
